severe congenital neutropenia 8
Xenopus laevis, Alliance of Genome Resources disease annotations

An autosomal dominant severe congenital neutropenia characterized by decreased neutrophils and onset of recurrent bacterial infections in early infancy that has material basis in heterozygous mutation in the SRP54 gene on chromosome 14q13.2.

Identifier: DOID:0112135
Synonyms: autosomal dominant severe congenital neutropenia 8 with or without pancreatic dysfunction and/or neurological abnormalities; SCN8; SDSL; severe congenital neutropenia 8, autosomal dominant, with or without pancreatic dysfunction and/or neurologic abnormalities; severe congenital neutropenia, autosomal dominant 8; Shwachman-Diamond syndrome-like
Parent terms: is a autosomal dominant severe congenital neutropenia
Evidence codes: IEA electronic annotation

Associated genes (2):
- srp54.L (signal recognition particle 54kDa L homeolog): implicated via orthology, IEA based on SRP54 (Hsa)
- srp54.S (signal recognition particle 54kDa S homeolog): implicated via orthology, IEA based on SRP54 (Hsa)
